dITP diphosphatase activity
Aspergillus nidulans FGSC A4, Gene Ontology annotations

Catalysis of the reaction: dITP + H2O = dIMP + H+ + diphosphate.

Identifier: GO:0035870
Synonyms: 2'-deoxyinosine-5'-triphosphate pyrophosphohydrolase activity; deoxyinosine triphosphate pyrophosphatase activity; dITP pyrophosphatase activity
Parent terms: is a nucleoside triphosphate diphosphatase activity
Aspect: molecular function
Evidence codes: IBA biological aspect of ancestor; IEA electronic annotation

Genes annotated directly (2):
- AN8861: enables, IBA; IEA
- ANIA_03964 (non-canonical purine NTP pyrophosphatase): enables, IBA; IEA
